Organism: Bos taurus
Source: Gene Ontology annotations
Aspect: biological process
Evidence codes: IBA biological aspect of ancestor; IEA electronic annotation

Genes annotated directly (5):
- APH1B (aph-1 homolog B, gamma-secretase subunit): involved in, IEA
- PSENEN (presenilin enhancer, gamma-secretase subunit): involved in, IBA
- NCSTN (nicastrin): involved in, IBA
- ADAM17 (ADAM metallopeptidase domain 17): involved in, IEA
- APH1A (aph-1 homolog A, gamma-secretase subunit): involved in, IBA; IEA

Further genes annotated to more specific terms (1):
PSEN2

GO term: Notch receptor processing
The series of successive proteolytic cleavages of the Notch protein, which result in an active form of the receptor.
Identifier: GO:0007220
Synonyms: N receptor processing
Parent terms: is a protein metabolic process
Child terms with annotated genes: Notch receptor processing, ligand-dependent (1)
